Organism: Homo sapiens
Source: ChEA3 tissue library, upper GI
Content: genes co-expressed with the factor in samples of this tissue

Co-expressed genes (300):
GTF2IRD1P1, RPS10P28, PCMTD1P2, RP11-44F21.4, RP3-405J10.5, RP11-365D9.1, RPL35P1, AC004556.1, RP11-102M11.1, ATP5PDP4, RP11-392P7.1, TGDS, RPEL1, MAGEL2, SINHCAFP2, CHN2, HSFY1, WFDC2, PARP16, AMOT, FSTL4, C4orf36, RP11-543B16.1, LYN, RAX2,
MAPDA, ENDOV, POMP, GRIN3B, ZNF785, RPL37A, RP11-550C4.4, SUMO4, PES1P2, ATG10, ZNF347, RIMKLA, SLC30A2, RPL34, SPAG4, MPLKIP, ALOX5, KCTD9P4, FBXL13, SNRPF, SELENOH, RP11-341N2.5, DNAJC1, AC022182.2, RNASET2,
METTL2B, ERCC8, TNFSF11, RPS23, NUCLEOLINP1, RPL31, SUPT4H1, CDH15, SLC16A14, HARS2, AL353898.1, FDXACB1, TNC, DDX55, CARNMT1, SLC13A3, SLITRK6, SIDT1, MMP23B, PDRG1, RPL36A, TIMM22, UQCC2, ADSL, CNTN5,
GGPS1, TRAF6, ARMCX1, RBIS, CYRIA, AL365202.1, CRX, HSP90B2P, PRKRIP1, RPL36, COX7A2, NKAPD1, COXFA4, NELL1, NUDCD1, ALCAM, CCDC8, CHCHD5, SEC14L6, TCF21, COX5B, SYTL4, LMX1B, NASP, GTF2E2,
MPV17, RP11-377D9.1, DZIP1, RPS12, WWC2, RPL32P3, KRT42P, RPS27, DOC2A, ACTR3C, TLCD5, ATP6AP1L, GPR180, FAM9C, RPL41, RPL32, ZBED11, FCRL2, SNX22, PRR5L, NAP1L4P1, RP11-678L1.1, BOD1, ZSCAN5A, RP11-546M4.1,
DACH2, SERF1A, STYX, GGACT, CABP4, AC073135.8, CICP6, PAOX, FGD2, TLR7, DGCR6, COL16A1, SYT15, RPLP2, RPL13AP3, DNAJC5B, RPS15A, SYNGR2, NXF4, SLIRP-OT1, RP11-307O1.1, PKNOX1, TMEM176B, ELF5, RPL12P38,
USP26, RPL10AP6, RPS2P7, FMO9P, ANKRD62, GAGE1, RPS28, EEF1AKMT2, DDX18, PYCR1, DHFR2, GS1-309P15.4, CRIPT, RPL22, DDTL, SLC6A8, RPS29, DBIL5P2, TYW3, BAZ2B, VCAM1, TFF3, CYP8B1, RP11-20O24.1, RPL7P41,
PCDH18, RPL27A, RPS27A, RPS19, MXD3, RP11-111M22.2, HNRNPA1, PGM3, ILDR1, FANCC, H2AZ2, PMM1, PEX3, SANBR, INGX, ITFG2, RP11-570L14.1, RPS25, ZNF141, FBXL7, TBX1, MOCS1, BOLL, NPW, COMMD6,
ZSWIM3, BRD7P2, OLA1P2, CDH7, ZNF430, COX18, CTD-2542C24.2, SH3RF2, AC073072.1, CENPL, PDE6B, RPS20, MOB3B, PDZD9, ZNF184, CIDECP1, ERLIN2, RARRES2, TRMT112, RPL21P7, SPATS2, NFATC4, RCN3, WDR83OS, PISD,
RNFT2, MAGIX, RPL34P17, IMMP1L, RP11-318K12.1, KANK4, UBA52P6, ZNF713, DUSP11, RP11-331G2.6, GSTT1, TUBB8, RPL13A, RP11-586D19.1, RP5-1174J21.2, UBE2L5, RP11-778D9.4, CCDC77, AGMAT, TASL, RPS13, PMF1-BGLAP, KGD4, MIPEP, CHRNE,
ANKRD7, SCGB1A1, TVP23A, FAM221A, CASP16P, TIMM13, ETFDH, KAZALD1, PRR13P5, SHISAL2A, RP11-172F4.2, RPLP0P2, S1PR2, ATG4B, RP11-80H18.3, RPL14, PRTFDC1, ZRSR2, ZNF721, UBA52P5, MSRB2, STK35, CPAMD8, DUSP12, SERF2,
MRPS11, RPS9, RP5-859M6.1, EFCAB5, RPL7, CDH11, MC2R, HMGN1, AC091493.1, VRTN, DPY19L1P1, TMEM145, MARCKS, RP11-124D2.7, ZSCAN26, ZNF385C, CTD-3105H18.14, HYPK, TRIP11, ACSL6, RP11-216N21.2, NPM1P5, NPIPB4, MAGEE1, FKBP7

Transcription factor: ZNF114 (zinc finger protein 114)
